Organism: Homo sapiens
Source: Harmonizome dataset GO Biological Process Annotations 2015
Set type: biological process

Genes (7):
SRC, CSF2, LCP1, ARHGEF5, TNF, CAPG, IL5

Set: positive regulation of podosome assembly
Any process that activates or increases the rate or extent of podosome assembly. (Gene Ontology, GO_0071803)
Link: http://amigo.geneontology.org/amigo/term/GO:0071803
